Organism: Mus musculus
Source: TransmiR v3, literature

Activated microRNAs (1):
- mmu-mir-122: PMID 21920465

Transcription factor: Onecut1 (one cut domain, family member 1)
